protein homotrimerization
Rattus norvegicus, Gene Ontology annotations

The formation of a protein homotrimer, a macromolecular structure consisting of three noncovalently associated identical subunits.

Identifier: GO:0070207
Synonyms: protein homotrimer assembly; protein homotrimer biosynthesis; protein homotrimer biosynthetic process; protein homotrimer formation
Parent terms: is a protein homooligomerization; is a protein trimerization
Aspect: biological process
Evidence codes: IDA direct assay; IEA electronic annotation; ISO sequence orthology; ISS sequence or structural similarity

Genes annotated directly (4):
- Clybl (citramalyl-CoA lyase): involved in, ISS; ISO
- Mbl1 (mannose binding lectin 1): involved in, IDA PMID:11850428
- P2rx3 (purinergic receptor P2X 3): involved in, ISS; ISO
- Slc1a2 (solute carrier family 1 member 2): involved in, ISS; ISO

Genes annotated directly: involved in, IEA; ISO (7):
- Sigmar1 (sigma non-opioid intracellular receptor 1)
- Pxdn (peroxidasin)
- Itln1 (intelectin 1)
- Pnpt1 (polyribonucleotide nucleotidyltransferase 1)
- Slc1a5 (solute carrier family 1 member 5)
- Mlkl (mixed lineage kinase domain like pseudokinase)
- Scara5 (scavenger receptor class A, member 5)

Genes annotated directly: involved in, ISO (6):
- Alox5ap (arachidonate 5-lipoxygenase activating protein)
- Cdadc1 (cytidine and dCMP deaminase domain containing 1)
- Mif (macrophage migration inhibitory factor)
- P2rx7 (purinergic receptor P2X 7)
- RT1-M3-1 (RT1 class Ib, locus M3, gene 1)
- Steap4 (STEAP4 metalloreductase)
